# Rhizomelic chondrodysplasia punctata type 3 ORPHA:309803

Organism: Homo sapiens
Source: Enrichr library Orphanet Augmented 2021
Set type: genes associated with a disease
Resource: http://www.orphadata.org/

Genes (101):
ABCE1, ACADM, ACSL4, AGPS, AKR1B1, ALKBH8, ASCC3, BCAT1, C1GALT1, CCDC82, CCDC88A, CDC27, CDK6, CEP170, CEP57, CPNE8, DDX52, DESI2, DIS3, DPY19L1, ECHDC1, EIF3A, FAM135A, FASTKD1, FBXO30,
FNDC3A, G3BP1, G3BP2, GLS, GNE, GPX1, GSTP1, GUF1, HAUS6, HEATR1, HS2ST1, HYCC1, IGF2BP3, IMPA1, IPO5, IPO7, IPO8, KPNA3, LDHB, LMAN1, LRRC40, ME2, MSANTD4, MSN, MTMR2,
MTREX, NAA15, NAB1, NARS1, NOC3L, OBI1, OSBPL3, PALM2AKAP2, PAQR3, PIGK, PLRG1, POLR2B, PRKD3, PRPF40A, PTAR1, RABGGTB, RECQL, RPS6KA3, RTCA, SACS, SDHAF3, SKIC3, SLC16A1, SMARCA5, SMARCAD1,
SMC5, SMC6, SPMIP4, STT3B, TCEAL8, TCEAL9, TCF12, TFCP2, TMED5, TMX3, TNPO1, TPP2, TRIP12, TUT4, UBA6, UGGT1, USO1, USP24, WDR36, WRN, YOD1, ZFR, ZMYM4, ZNF175, ZNF644,
ZNF655
